Organism: Homo sapiens
Source: DSigDB
Evidence: PubChem bioassay activity

Targets (1):
- CYP19A1 (cytochrome P450 family 19 subfamily A member 1): Potency 54.4827 uM

Compound: THYMOL
